# domed cranium

Organism: Mus musculus
Source: Mouse Genome Informatics, Mammalian Phenotype annotations of single-gene genotypes

increased curvature to the hemispherical shape of the upper cranial case

Genes whose perturbation gives this phenotype (104):
- Adamtsl2 (ADAMTS-like 2): Adamtsl2<stb>/Adamtsl2<stb> PMID:5713631
- Ankrd11 (ankyrin repeat domain 11): Ankrd11<Yod>/Ankrd11<+> PMID:17986521
- Arl6 (ADP-ribosylation factor-like 6): Arl6<tm2Vcs>/Arl6<tm2Vcs> PMID:22139371; Arl6<tm2Vcs>/Arl6<tm2Vcs> PMID:27170093
- Atxn1l (ataxin 1-like): Atxn1l<tm2.1Hzo>/Atxn1l<tm2.1Hzo> PMID:22014525
- Bey (bulgy-eye): Bey/Bey<+> PMID:9626498
- Bicd2 (BICD cargo adaptor 2): Bicd2<tm1.1Hgrd>/Bicd2<tm1.1Hgrd> PMID:24614806
- can (cartilage anomaly): can/can PMID:5548212
- Ccn2 (cellular communication network factor 2): Ccn2<tm1Kml>/Ccn2<tm1Kml> PMID:12736220
- Cdon (cell adhesion associated, oncogene regulated): Cdon<tm1Rsk>/Cdon<tm1Rsk> PMID:16648472; Cdon<tm2Rsk>/Cdon<tm2Rsk> PMID:16648472
- Cetn2 (centrin 2): Cetn2<tm1.1Wbae>/Y PMID:24790208
- Cfap45 (cilia and flagella associated protein 45): Cfap45<em1Hmd>/Cfap45<em1Hmd> PMID:33139725
- Cfap54 (cilia and flagella associated protein 54): Cfap54<Gt(IST10309B2)Tigm>/Cfap54<Gt(IST10309B2)Tigm> PMID:26224312
- Cfap70 (cilia and flagella associated protein 70): Cfap70<em1Chnsr>/Cfap70<em1Chnsr> PMID:37352829
- Chst11 (carbohydrate sulfotransferase 11): Chst11<Gt(PT-1)1Wran>/Chst11<Gt(PT-1)1Wran> PMID:16079159
- Col27a1 (collagen, type XXVII, alpha 1): Col27a1<tm1.2Rpbh>/Col27a1<tm1.2Rpbh> PMID:22206015
- Col2a1 (collagen, type II, alpha 1): Col2a1<tm1(SOX9)Crm>/Col2a1<+> PMID:15132997; Col2a1<tm1Prc>/Col2a1<tm1Prc> PMID:11680679
- Csf1 (colony stimulating factor 1 (macrophage)): Csf1<op>/Csf1<op> PMID:1262696; Csf1<op>/Csf1<op>; Csf1<tm1.2Sabw>/Csf1<tm1.2Sabw> PMID:21958845
- Csf1r (colony stimulating factor 1 receptor): Csf1r<tm1Ers>/Csf1r<tm1Ers> PMID:11756160
- Ctnnb1 (catenin beta 1): Ctnnb1<tm1(Nfkbia)Rsu>/Ctnnb1<+> PMID:11585809
- Dlg1 (discs large MAGUK scaffold protein 1): Dlg1<Gt(gt1.8geo)1Ber>/Dlg1<Gt(gt1.8geo)1Ber> PMID:11238884
- Dnaaf11 (dynein axonemal assembly factor 11): Dnaaf11<tm1.2Hmd>/Dnaaf11<tm1.2Hmd> PMID:27353389
- Dnaaf4 (dynein axonemal assembly factor 4): Dnaaf4<tm1.2Jjlo>/Dnaaf4<tm1.2Jjlo> PMID:23872636
- Dnah5 (dynein, axonemal, heavy chain 5): Dnah5<Tg1Htz>/Dnah5<Tg1Htz> PMID:11912187
- Dpcd (deleted in primary ciliary dyskinesia): Dpcd/Poll<Gt(OST280355)Lex>/Dpcd/Poll<Gt(OST280355)Lex> PMID:20080492
- Dscam (DS cell adhesion molecule): Dscam<del17>/Dscam<del17> PMID:21904980; Dscam<2J>/Dscam<2J> PMID:20715164; Dscam<3J>/Dscam<3J> PMID:23300735
- Erf (Ets2 repressor factor): Erf<tm1Gmav>/Erf<tm2Gmav> PMID:23354439; Erf<tm2Gmav>/Erf<tm2.1Gmav> PMID:23354439
- Fgfr2 (fibroblast growth factor receptor 2): Fgfr2<tm1.1Dsn>/Fgfr2<tm1.1Dsn> PMID:10631169; Fgfr2<tm2.3Dsn>/Fgfr2<+> PMID:11274405; Fgfr2<tm4Lni>/Fgfr2<tm4Lni> PMID:15316116; 4 more
- Fgfr3 (fibroblast growth factor receptor 3): Fgfr3<tm3.1Cxd>/Fgfr3<tm3.1Cxd> PMID:10587515; Fgfr3<tm3.1Cxd>/Fgfr3<+> PMID:10587515; Fgfr3<tm5.1Cxd>/Fgfr3<+> PMID:11181569; 7 more
- Fgfrl1 (fibroblast growth factor receptor-like 1): Fgfrl1<tm1True>/Fgfrl1<tm1True> PMID:19056490; Fgfrl1<tm1.1Ptew>/Fgfrl1<tm1.1Ptew> PMID:19383940
- Fkrp (fukutin related protein): Fkrp<tm1Itl>/Fkrp<tm1Itl> PMID:20675713
- Fos (Fos proto-oncogene, AP-1 transcription factor subunit): Fos<tm1Pa>/Fos<tm1Pa> PMID:1423615
- Gldc (glycine decarboxylase): Gldc<Gt(EUCG0001d02)Hmgu>/Gldc<Gt(EUCG0001d02)Hmgu> PMID:25736695
- Gtf2ird1 (general transcription factor II I repeat domain-containing 1): Gtf2ird1<Gt(XE465)Byg>/Gtf2ird1<+> PMID:19109438
- Gy (gyro deletion region): Gy/Y PMID:1962291
- Hdac4 (histone deacetylase 4): Hdac4<tm1Eno>/Hdac4<tm1Eno> PMID:15537544
- Hnrnph2 (heterogeneous nuclear ribonucleoprotein H2): Hnrnph2<em2Jpat>/Y PMID:37463454; Hnrnph2<em1Jpat>/Y PMID:37463454
- Hspg2 (perlecan (heparan sulfate proteoglycan 2)): Hspg2<tm1Nid>/Hspg2<tm1Nid> PMID:10545953; Hspg2<tm1Ref>/Hspg2<tm1Ref> PMID:10579729
- Htt (huntingtin): Htt<tm1Mem>/Htt<tm7Mem> PMID:9398841
- Hydin (HYDIN, axonemal central pair apparatus protein): Hydin<hy3>/Hydin<hy3>; Hydin<hyrh>/Hydin<hyrh>; Hydin<hy3>/Hydin<hy3> PMID:18250199
- Ihh (Indian hedgehog): Ihh<tm1Amc>/Ihh<tm1Amc> PMID:10465785
- Itgb1bp1 (integrin beta 1 binding protein 1): Itgb1bp1<tm1Ref>/Itgb1bp1<tm1Ref> PMID:17567669
- Jhy (junctional cadherin complex regulator): Jhy<Tg(Dlk1-lacZ)#aJvs>/Jhy<Tg(Dlk1-lacZ)#aJvs> PMID:23906841
- Kif6 (kinesin family member 6): Kif6<em1Rgray>/Kif6<em1Rgray> PMID:30475797
- Llgl1 (LLGL1 scribble cell polarity complex component): Llgl1<tm1.1Vv>/Llgl1<tm1.1Vv> PMID:15037549
- Ltbp3 (latent transforming growth factor beta binding protein 3): Ltbp3<tm1Bdvc>/Ltbp3<tm1Bdvc> PMID:11790802
- Mboat7 (membrane bound O-acyltransferase domain containing 7): Mboat7<tm1a(KOMP)Wtsi>/Mboat7<tm1a(KOMP)Wtsi> PMID:23472195
- Memo1 (mediator of cell motility 1): Memo1<m1Will>/Memo1<m1Will> PMID:26746790; Memo1<tm1b(EUCOMM)Wtsi>/Memo1<tm1b(EUCOMM)Wtsi> PMID:26746790
- Mir140 (microRNA 140): Mir140<tm1.1Asah>/Mir140<tm1.1Asah> PMID:20466812
- Mks1 (MKS transition zone complex subunit 1): Mks1<hlb614>/Mks1<hlb614> PMID:21045211
- Mmp14 (matrix metallopeptidase 14 (membrane-inserted)): Mmp14<tm1Hbh>/Mmp14<tm1Hbh> PMID:10520996; Mmp14<tm1Ktry>/Mmp14<tm1Ktry> PMID:10737763; Mmp14<sabe>/Mmp14<sabe>
- Mut1045: Mut1045/Mut1045<+>
- Mut1152: Mut1152/Mut1152<+>
- Mut1154: Mut1154/Mut1154<+>
- Mut1293: Mut1293/Mut1293<+>
- Mut1305: Mut1305/Mut1305<+>
- Mut1488: Mut1488/Mut1488<+>
- Mut1544: Mut1544/Mut1544<+>
- Mut1679: Mut1679/Mut1679<+>
- Mut1681: Mut1681/Mut1681<+>
- Mut1704: Mut1704/Mut1704<+>
- Mut778: Mut778/Mut778<+>
- Mut873: Mut873/Mut873<+>
- Myh10 (myosin, heavy polypeptide 10, non-muscle): Myh10<tm2Rsad>/Myh10<tm2Rsad> PMID:9356462; Myh10<ehc>/Myh10<ehc> PMID:29084269
- Napa (N-ethylmaleimide sensitive fusion protein attachment protein alpha): Napa<hyh>/Napa<hyh> PMID:2364541
- Nek1 (NIMA (never in mitosis gene a)-related expressed kinase 1): Nek1<kat>/Nek1<kat> PMID:9070925
- Nfix (nuclear factor I/X): Nfix<tm1Aes>/Nfix<tm1Aes> PMID:17353270
- Nme5 (NME/NM23 family member 5): Nme5<tm1Lex>/Nme5<tm1Lex> PMID:21746835
- Nme7 (NME/NM23 family member 7): Nme7<Gt(OST31116)Lex>/Nme7<Gt(OST31116)Lex> PMID:20080492
- Npr2 (natriuretic peptide receptor 2): Npr2<cn>/Npr2<cn> PMID:5713631; Npr2<slw>/Npr2<slw> PMID:17728275; Npr2<pwe>/Npr2<pwe> PMID:23065701
- Npr3 (natriuretic peptide receptor 3): Npr3<tm1Unc>/Npr3<tm1Unc> PMID:10377427
- ocd (osteochondrodystrophy): ocd/ocd PMID:2013688
- Odad3 (outer dynein arm docking complex subunit 3): Odad3<tm1b(EUCOMM)Hmgu>/Odad3<tm1b(EUCOMM)Hmgu> PMID:31383820
- Papss2 (3'-phosphoadenosine 5'-phosphosulfate synthase 2): Papss2<bm>/Papss2<bm> PMID:5713631; Papss2<bm>/Papss2<bm> PMID:67117
- Pdcd6ip (programmed cell death 6 interacting protein): Pdcd6ip<tm1.2Adz>/Pdcd6ip<tm1.2Adz> PMID:27336173
- Pfas (phosphoribosylformylglycinamidine synthase (FGAR amidotransferase)): Pfas<Sofa>/Pfas<+> PMID:26234751; Pfas<Sofa-2J>/Pfas<+> PMID:26234751; Pfas<Sofa-3J>/Pfas<+> PMID:26234751; 2 more
- Phex (phosphate regulating endopeptidase homolog, X-linked): Phex<Hyp>/Y PMID:1962291; Phex<Hyp>/Phex<Hyp> PMID:1962291
- Psip1 (PC4 and SFRS1 interacting protein 1): Psip1<Gt(betageo)1Hgs>/Psip1<Gt(betageo)1Hgs> PMID:16980622
- Ptch1 (patched 1): Ptch1<dl>/Ptch1<dl> PMID:23897749; Ptch1<dl>/Ptch1<tm1Zim> PMID:23897749
- Ptcra (pre T cell antigen receptor alpha): pta/pta PMID:15548583
- Pth1r (parathyroid hormone 1 receptor): Pth1r<tm1Hmk>/Pth1r<tm1Hmk> PMID:8662561
- Pthlh (parathyroid hormone-like peptide): Pthlh<tm1Hmk>/Pthlh<tm1Hmk> PMID:9391087; Pthlh<tm1Hmk>/Pthlh<tm1Hmk> PMID:8314082; Pthlh<tm1Fbe>/Pthlh<tm1Fbe> PMID:14751559; 1 more
- Ptpn9 (protein tyrosine phosphatase, non-receptor type 9): Ptpn9<tm1Dny>/Ptpn9<tm1Dny> PMID:16330817
- Pygo2 (pygopus 2): Pygo2<tm1.2Xdai>/Pygo2<tm1.2Xdai> PMID:17458864
- Rdns: Rdns/Rdns<+> PMID:26234751
- Rgsc117: Rgsc117/Rgsc117<+>
- Rnd3 (Rho family GTPase 3): Rnd3<Gt(IST12405G10)Tigm>/Rnd3<Gt(IST12405G10)Tigm> PMID:23630292
- Rsph9 (radial spoke head 9 homolog (Chlamydomonas)): Rsph9<em1Jwji>/Rsph9<em1Jwji> PMID:32709945
- Ryr1 (ryanodine receptor 1, skeletal muscle): Ryr1<tm1.1Dhm>/Ryr1<tm1.1Dhm> PMID:18003898
- sbse: sbse/sbse
- Sh3pxd2b (SH3 and PX domains 2B): Sh3pxd2b<nee>/Sh3pxd2b<nee> PMID:19669234
- Six2 (sine oculis-related homeobox 2): Six2<tm3(EGFP/cre/ERT2)Amc>/Six2<tm3(EGFP/cre/ERT2)Amc> PMID:31765609
- Slx4 (SLX4 structure-specific endonuclease subunit): Slx4<tm1a(EUCOMM)Wtsi>/Slx4<tm1a(EUCOMM)Wtsi> PMID:21240276
- Sox9 (SRY (sex determining region Y)-box 9): Sox9<Bbfc>/Sox9<+> PMID:26234751
- Stk36 (serine/threonine kinase 36): Stk36<tm1Fjs>/Stk36<tm1Fjs> PMID:16055717
- Strada (STE20-related kinase adaptor alpha): Strada<em1Pbcr>/Strada<em1Pbcr> PMID:32457579
- Tcof1 (treacle ribosome biogenesis factor 1): Tcof1<tm1Mjd>/Tcof1<+> PMID:16938878
- Tnfrsf11a (tumor necrosis factor receptor superfamily, member 11a, NFKB activator): Tnfrsf11a<tm1Imx>/Tnfrsf11a<tm1Imx> PMID:10500098
- Trim71 (tripartite motif-containing 71): Trim71<em1Ktka>/Trim71<+> PMID:35379995
- Trip11 (thyroid hormone receptor interactor 11): Trip11<m1Mawa>/Trip11<m1Mawa> PMID:20089971
- Trp53bp2 (transformation related protein 53 binding protein 2): Trp53bp2<tm1Xlu>/Trp53bp2<tm1Xlu> PMID:16702401
- Trp73 (transformation related protein 73): Trp73<tm1Fmc>/Trp73<tm1Fmc> PMID:10716451
- Tyrp1 (tyrosinase-related protein 1): Tyrp1<b>/Tyrp1<b-65H>
- Ulk4 (unc-51-like kinase 4): Ulk4<tm1Lex>/Ulk4<tm1Lex> PMID:21746835; Ulk4<tm1a(KOMP)Wtsi>/Ulk4<tm1a(KOMP)Wtsi> PMID:27445138
- Wwp2 (WW domain containing E3 ubiquitin protein ligase 2): Wwp2<Gt(HMA140)Byg>/Wwp2<Gt(HMA140)Byg> PMID:21170031

Identifier: MP:0000440
Synonyms: dome-shaped skull
Parent terms: is a abnormal cranium morphology
